Organism: Homo sapiens
Source: Rat Genome Database disease ontology annotations
Evidence codes: EXP inferred from experiment; IAGP association of genotype and phenotype; IDA direct assay; IEP expression pattern; ISO sequence orthology

Genes annotated directly (7):
- GPX1 (glutathione peroxidase 1): IDA PMID:24577940
- LOC107133510: IAGP from ClinVar PMID:11425418
- HBB (hemoglobin subunit beta): IAGP from ClinVar; IAGP from ClinVar PMID:11186258; IAGP from ClinVar PMID:11425418; 10 more
- HP (haptoglobin): IEP PMID:16760505
- LOC106099062: IAGP from ClinVar PMID:11425418
- HBA2: EXP from CTD PMID:15182556; IAGP from ClinVar; IAGP from OMIM; 55 more | severity, IAGP PMID:9604545
- HBA1: EXP from CTD PMID:16798638; IAGP from ClinVar; IAGP from OMIM; 29 more

Further genes annotated to more specific terms (76):
- PRPF19 (pre-mRNA processing factor 19)
- GUSB (glucuronidase beta)
- RAPSN (receptor associated protein of the synapse)
- FZD6 (frizzled class receptor 6)
- SERPINA11 (serpin family A member 11)
- MGAT2 (alpha-1,6-mannosyl-glycoprotein 2-beta-N-acetylglucosaminyltransferase)
- CFTR (CF transmembrane conductance regulator)
- LZTR1 (leucine zipper like post translational regulator 1)
- SHOC2 (SHOC2 leucine rich repeat scaffold protein)
- ROCK2 (Rho associated coiled-coil containing protein kinase 2)
- FLVCR1 (FLVCR choline and heme transporter 1)
- SEC23B (SEC23 homolog B, COPII component)
- SFTPA1 (surfactant protein A1)
- MYRF (myelin regulatory factor)
- NKX2-5 (NK2 homeobox 5)
- CLN5 (CLN5 lysosomal BMP synthase)
- MYBPHL (myosin binding protein H like)
- SLC17A5 (solute carrier family 17 member 5)
- ASCC1 (activating signal cointegrator 1 complex subunit 1)
- CBL (Cbl proto-oncogene)
- RYR1 (ryanodine receptor 1)
- CTSA (cathepsin A)
- PRKAR1A
- CDC42 (cell division cycle 42)
- RYR3 (ryanodine receptor 3)
- CALCRL (calcitonin receptor like receptor)
- SLC26A3 (solute carrier family 26 member 3)
- FLT4 (fms related receptor tyrosine kinase 4)
- GBA1 (glucosylceramidase beta 1)
- PAFAH1B1 (platelet activating factor acetylhydrolase 1b regulatory subunit 1)
- CHRNA1
- SUFU (SUFU negative regulator of hedgehog signaling)
- GLDN (gliomedin)
- KIF19 (kinesin family member 19)
- ADAMTS3 (ADAM metallopeptidase with thrombospondin type 1 motif 3)
- NOTCH2 (notch receptor 2)
- MYOM1 (myomesin 1)
- NSD1 (nuclear receptor binding SET domain protein 1)
- LBR (lamin B receptor)
- FOXP3 (forkhead box P3)
- TK2 (thymidine kinase 2)
- MYO18A (myosin XVIIIA)
- VPS13D (vacuolar protein sorting 13 homolog D)
- ALB (albumin)
- THSD1 (thrombospondin type 1 domain containing 1)
- ACTA1
- SLC12A1 (solute carrier family 12 member 1)
- FEN1 (flap structure-specific endonuclease 1)
- AARS2 (alanyl-tRNA synthetase 2, mitochondrial)
- MOCS3 (molybdenum cofactor synthesis 3)
- ARID1A (AT-rich interaction domain 1A)
- PTPN11 (protein tyrosine phosphatase non-receptor type 11)
- ARID1B (AT-rich interaction domain 1B)
- TRIO (trio Rho guanine nucleotide exchange factor)
- FOXC2 (forkhead box C2)
- CCBE1 (collagen and calcium binding EGF domains 1)
- SMARCB1 (SWI/SNF related BAF chromatin remodeling complex subunit B1)
- UBN1 (ubinuclein 1)
- NEU1 (neuraminidase 1)
- ARSL (arylsulfatase L)
- DHCR24 (24-dehydrocholesterol reductase)
- COL1A1
- CDAN1 (codanin 1)
- RIT1 (Ras like without CAAX 1)
- ATRX (ATRX chromatin remodeler)
- DNAH14 (dynein axonemal heavy chain 14)
- WDR44 (WD repeat domain 44)
- EHBP1L1 (EH domain binding protein 1 like 1)
- GALNT14 (polypeptide N-acetylgalactosaminyltransferase 14)
- EPHB4 (EPH receptor B4)
- MDFIC (MyoD family inhibitor domain containing)
- NEB (nebulin)
- LARS2 (leucyl-tRNA synthetase 2, mitochondrial)
- SVOPL (SVOP like)
- PIEZO1 (piezo type mechanosensitive ion channel component 1 (Er blood group))
- SOS1 (SOS Ras/Rac guanine nucleotide exchange factor 1)

Disease: alpha thalassemia
A thalassemia involving the genes HBA1and HBA2 hemoglobin genes.
Identifier: DOID:1099
Synonyms: alpha thalassaemia; alpha-thalassemia and related diseases; alpha-Thalassemias; A-Thalassemia
Parent terms: is a thalassemia
Child terms with annotated genes: alpha thalassemia-X-linked intellectual disability syndrome (1); hemoglobin H disease (2); alpha-thalassemia myelodysplasia syndrome (1); Alpha-Thalassemia 2 (3); Hydrops Fetalis (77)
